DGIdb Drug Targets 2026
Organism: Homo sapiens
Source: Harmonizome
Sets of proteins targeted by drugs by data aggregation

4-OME-ARM1: LTA4H
L-740093: CCKBR
DEXMETHYLPHENIDATE: SLC6A3, SLC6A2
COMPOUND 36 [PMID: 32429662]: MGLL
COMPOUND 20 [PMID: 12372533]: CTRC
VORAPAXAR SULFATE: F2R
UROFOLLITROPIN: FSHR, LHCGR
COMPOUND 18-S4 [PMID: 31413801]: PRLHR
METHOTREXATE SODIUM: DHFR
[3H]MCH (HUMAN, MOUSE, RAT): MCHR1
MORICIZINE: SCN5A, CYP3A4
OREXIN-A: HCRTR1, HCRTR2
COMPOUND 18 [PMID: 21927650]: GRM5
GUANETHIDINE: SLC6A2
HG-10-102-01: LRRK2, JAK2
(+)-5-(5-BROMOTHIOPHEN-3-YL)-5-METHYL-4-OXO-4,5-DIHYDRO-FURAN-2-CARBOXYLIC ACID: HCAR2
TRIMETHAPHAN CAMSYLATE: CHRNB4, CHRNA3
SULFOLIPID 2 [PMID: 27827845]: QPCT
LEVOBUPIVACAINE HYDROCHLORIDE: SCN4A
BENZYDAMINE HYDROCHLORIDE: PTGS1, PTGS2
VASOACTIVE INTESTINAL PEPTIDE: VIPR1, VIPR2
METHSUXIMIDE: CACNA1G, CACNA1I, CACNA1H
PARP INHIBITOR E7016: PARP1
BMS-986104: S1PR1
PEGVISOMANT: GHR
KC706: MAPK13, MAPK12, MAPK11, MAPK14
GSK-586581A: YES1
TRIFLURIDINE: SLC29A1, ERBB2, TP53
RADIX POLYGALAE EXTRACT PDC-1421: SLC6A2
2-FUROYL-LIGRLO-AMIDE: F2RL1
